NBPF14
Homo sapiens, miEAA, miRTarBase mature

microRNAs (17):
hsa-miR-30d-3p, hsa-miR-3617-5p, hsa-miR-549a-3p, hsa-miR-8485, hsa-miR-30e-3p, hsa-miR-216b-3p, hsa-miR-3942-3p, hsa-miR-1324, hsa-miR-6507-5p, hsa-miR-4798-3p, hsa-miR-603, hsa-miR-342-3p, hsa-miR-30a-3p, hsa-miR-641, hsa-miR-1250-3p, hsa-miR-7154-5p, hsa-miR-8060
